GO term: cuticle development
Species: Drosophila melanogaster
Database: Gene Ontology annotations
Description: The chemical reactions and pathways resulting in the formation of a cuticle, the outer layer of some animals and plants, which acts to prevent water loss.
Identifier: GO:0042335
Synonyms: cuticle anabolism; cuticle biosynthesis; cuticle biosynthetic process; cuticle formation; cuticle synthesis
Parent terms: is a anatomical structure development; part of multicellular organism development
Child terms with annotated genes: cuticle hydrocarbon biosynthetic process (6); cuticle pattern formation (35); chitin-based cuticle development (183); cuticle pigmentation (14)
Aspect: biological process
Evidence codes: IDA direct assay; IEA electronic annotation; IEP expression pattern; IMP mutant phenotype; ISS sequence or structural similarity; TAS traceable author statement

Genes annotated directly (13):
- amd (alpha methyl dopa-resistant): involved in, ISS
- CalpA (Calpain-A): involved in, IDA PMID:19442719
- CG18609 (uncharacterized protein): involved in, TAS PMID:37647401
- Duox (Dual oxidase): involved in, ISS; IEA
- ect (ectodermal): involved in, IEP PMID:29309404
- Hr38 (Hormone receptor-like in 38): involved in, IMP PMID:19235727
- Osi23 (Osiris 23): involved in, IMP PMID:31006566
- Rack1 (Receptor of activated protein kinase C 1): involved in, IMP PMID:17584887
- rtv (retroactive): involved in, IMP (happens during embryo development) PMID:15844167
- Sec61alpha (Sec61 alpha subunit): involved in, IMP PMID:14668390
- snsl (snustorr snarlik): involved in, IMP PMID:29306642
- snu (snustorr): involved in, IMP PMID:29306642
- spo (spook): involved in, IMP PMID:16949568

Further genes annotated to more specific terms (228):
Acp1, Acp65Aa, Alas, Apc, Apc2, arm, ATP7, Axn, b, boi, Burs, Ccp84Aa, Ccp84Ab, Ccp84Ac, Ccp84Ad, Ccp84Ae, Ccp84Af, Ccp84Ag, CG13670, CG34461, CG34462, CG42296, CG6432, CG7290, Cht12,
Cht2, Cht5, Cht7, Cht9, ci, ck, Cpr, Cpr100A, Cpr11A, Cpr11B, Cpr12A, Cpr23B, Cpr30B, Cpr30F, Cpr31A, Cpr35B, Cpr47Ea, Cpr47Eb, Cpr47Ec, Cpr47Ed, Cpr47Ee, Cpr47Ef, Cpr47Eg, Cpr49Aa, Cpr49Ab,
Cpr49Ac, Cpr49Ad, Cpr49Ae, Cpr49Af, Cpr49Ag, Cpr49Ah, Cpr50Ca, Cpr50Cb, Cpr51A, Cpr56F, Cpr57A, Cpr5C, Cpr60D, Cpr62Ba, Cpr62Bb, Cpr62Bc, Cpr64Aa, Cpr64Ab, Cpr64Ac, Cpr64Ad, Cpr65Au, Cpr65Av, Cpr65Aw, Cpr65Ax1, Cpr65Ax2,
Cpr65Ay, Cpr65Az, Cpr65Ea, Cpr65Eb, Cpr65Ec, Cpr66Cb, Cpr66D, Cpr67B, Cpr67Fa1, Cpr67Fa2, Cpr67Fb, Cpr72Ea, Cpr72Eb, Cpr72Ec, Cpr73D, Cpr76Ba, Cpr76Bb, Cpr76Bc, Cpr76Bd, Cpr78Ca, Cpr78Cb, Cpr78Cc, Cpr78E, Cpr92A, Cpr92F,
Cpr97Ea, Cpr97Eb, CrebA, Cyp4g1, Ddc, Desat1, Dhc64C, dib, dpy, drd, dsx-c73A, e, ecd, EcR, Edg78E, Edg84A, exp, f, fabp, FASN2, fng, fred, fz, fz2, gammaCOP,
Gasp, grh, gus, Hakai, Idgf1, Idgf3, Idgf4, Idgf5, Idgf6, ihog, kkv, knk, l(2)gl, l(3)mbn, Lam, Lcp1, Lcp2, Lcp3, Lcp4, Lcp65Aa, Lcp65Ab1, Lcp65Ac, Lcp65Ad, Lcp65Ae, Lcp65Af,
Lcp65Ag1, Lcp65Ag2, Lcp65Ag3, Lcp9, lgs, m, mgl, mir-92a, mmy, obst-A, obst-B, obst-E, ovo, pan, Pcp, Peritrophin-A, pio, ple, pot, Pu, puc, pygo, reb, resilin, Sar1,
sdt, Sec13, Sec23, Sec24CD, Ser, serp, sgg, sha, sn, SoxN, speck, SrpRbeta, stw, t, Tb, ttk, Twdlalpha, TwdlB, Twdlbeta, TwdlC, TwdlD, TwdlE, TwdlF, TwdlG, TwdlH,
TwdlJ, TwdlK, TwdlL, TwdlM, TwdlN, TwdlO, TwdlP, TwdlQ, TwdlR, TwdlS, TwdlT, TwdlV, TwdlW, TwdlX, TwdlY, TwdlZ, Vajk1, Vajk2, Vajk3, Vajk4, verm, WASp, wg, wls, wol,
y, Ype, zip
